Experiment (factor, PMID, method, cell type, species): NANOG 18700969 CHIPCHIP MESC MOUSE
Species: Mus musculus (genes given as human orthologs)
Database: ChEA3, literature ChIP-seq library
Content: genes bound by the factor in one published ChIP-seq study

Putative targets (227):
FN1, RRAS, LAPTM4B, FCHO2, NSMAF, HDC, PARVB, HS6ST2, RLIM, COBL, SLC6A15, IGFBP2, DUSP6, SNX13, TPD52, RBBP7, STAG3, TUBA4B, THBS2, STK38L, DDX28, IRGM, SFRP1, HNRNPF, PRSS50,
HMGA2, STAT4, CYP1B1, GNG3, ASB1, RB1, MAP3K3, KAT6B, CHMP2A, BMI1, LRPAP1, SALL1, PCYT1B, SLC7A3, RELA, SH3GL2, BTLA, FUNDC1, ADH7, HMGN5, B3GNT7, ACP6, NEFL, COMMD3, PDGFA,
SLC16A1, ZWINT, PCDH8, NOTCH4, CCN1, VANGL1, FBXW11, TM9SF3, BCOR, LRRC28, GGPS1, SLIT2, SNAI1, ENAH, AP1S2, IMPACT, BPNT1, IGF2, NEUROD1, SPP1, TMSB10, CNTFR, FRAT2, SHROOM3, ENO1,
ADAM17, FUT9, TIAM1, GJA1, ECHS1, ADAM23, LPAR4, ID1, SOX12, SCARB2, VLDLR, CLPB, CRYZL1, ETV5, STK35, AKAP12, FZD5, GLUL, ERAS, HEXB, DIDO1, RPAP1, ITPKA, HCK, DAB1,
NGFR, DPP4, NECTIN3, RPIA, ACTN3, POLD3, IFITM1, DLL1, DYNLT2, TCL1A, NR0B1, F11R, IFITM2, ABCG1, HARS2, KIF1B, BPHL, PHC1, SYCP3, ZSWIM1, DNAJC6, NCAM1, SLC4A2, PCNT, GSTA4,
ARRB1, SLC7A7, ARL6IP5, TRIB2, TSPAN9, KIT, PMAIP1, MOB4, CDX2, UPP1, IPMK, NANP, RALGPS2, SQSTM1, WWTR1, ANP32A, VIM, DNMT3L, DUSP4, POLR3GL, DDAH1, DPPA3, RHBDD2, LRRC2, MCF2,
CDK2AP2, SLC39A4, MSX2, FGD1, SYNCRIP, COL18A1, BANF1, ELOA, LBR, CSNK2A1, CYYR1, GSTT1, SALL4, HOXA1, NTAN1, ITGA3, PTGFRN, TYMP, BCAT1, RBPJ, ID3, FGFBP1, PPP1R10, CSNK1A1, HSPB1,
CCNG2, SULF2, H1-2, PAX6, MICAL1, GADD45G, GRSF1, KCTD9, PRSS8, RHOB, FIGNL1, RCN1, PPHLN1, DCTN5, BCL2L1, SPRY4, CRADD, PTCH1, HSDL2, PNPLA3, EPHB4, CDS1, EEFSEC, JARID2, ENC1,
SOD2, CD38, FSCN1, SNAPC3, LPAR6, UNC5B, GJB3, PLPP1, SOCS3, NCOA5, TMEM208, CALCA, THOC1, PRMT8, MTSS1, MICU1, NOCT, EPHX2, TNFRSF19, ZFHX3, GBX2, EMB, NCOA3, SLC2A3, AMFR,
ANKRD6, PDLIM1
